Organism: Rattus norvegicus
Source: miEAA, miRWalk GO mature

microRNAs (1):
rno-miR-290

microRNA set: GO0005547 phosphatidylinositol 3 4 5 trisphosphate binding
